PMC2773299__F2
Homo sapiens, Harmonizome dataset PFOCR Pathway Figure Associations 2024

Schematic representations of the activated RAS-MAPK, RASSF1A/NORE1A, and Dab2IP/ASK1 pathways, iNOS signalling, and FOXM1-related pathways involved in the dysregulation of cell growth and apoptosis in HCC (Pathway Figure Optical Character Recognition, )

Study: PMC2773299
Link: https://pfocr.wikipathways.org/figures/PMC2773299__F2.html
Set type: pathway
Association: protein-pathway associations extracted from figures in published literature
Measurement: association by literature curation

Genes (16):
- DUSP1 (dual specificity phosphatase 1)
- CDC37 (cell division cycle 37, HSP90 cochaperone)
- HIF1A (hypoxia inducible factor 1 subunit alpha)
- RAF1 (Raf-1 proto-oncogene, serine/threonine kinase)
- SKP2 (S-phase kinase associated protein 2)
- XIAP (X-linked inhibitor of apoptosis)
- GLI1 (GLI family zinc finger 1)
- VEGFA (vascular endothelial growth factor A)
- FOXM1 (forkhead box M1)
- NEK2 (NIMA related kinase 2)
- AURKA (aurora kinase A)
- DAB2 (DAB adaptor protein 2)
- EPO (erythropoietin)
- DAB2IP (DAB2 interacting protein)
- CDC25B (cell division cycle 25B)
- MST1 (macrophage stimulating 1)
